Organism: Caenorhabditis elegans
Source: Alliance of Genome Resources disease annotations
Evidence codes: IEA electronic annotation

Associated genes (1):
- pyr-1 (Glutamine-dependent carbamoyl-phosphate synthase): implicated via orthology, IEA based on CAD (Hsa)

Disease: developmental and epileptic encephalopathy 50
A developmental and epileptic encephalopathy characterized by delayed psychomotor development, early-onset seizures, severe developmental regression, and normocytic anemia that has material basis in homozygous or compound heterozygous mutation in the CAD gene on chromosome 2p23.
Identifier: DOID:0080419
Synonyms: carbohydrate deficient glycoprotein syndrome type Iz; CDG1Z; CDG-Iz; CDG syndrome type Iz; congenital disorder of glycosylation type 1Z; congenital disorder of glycosylation type Iz
Parent terms: is a early infantile epileptic encephalopathy; is a autosomal recessive disease; is a developmental and epileptic encephalopathy; is a congenital disorder of glycosylation
